Organism: Homo sapiens
Source: DisGeNET, all sources
Class: Neoplastic Process

Score below 0.1, mostly text-mined (27):
PDGFRA AMPD2 CDKN2A CTLA4 EPAS1 EWSR1 FGFR3 HIF1A HMBS IDH1 IGF1R IGF2 LMNA MAGEA3 MDM2 MET ABCC1 NTSR1 STAT3 TP53 EZR CD163 YAP1 WWTR1 UBASH3A
PRDM10 MIR152

Disease: Adult Undifferentiated Pleomorphic Sarcoma
UMLS: C0279546
